Organism: Caenorhabditis elegans
Source: Alliance of Genome Resources curated wild-type expression
Further genes annotated only to more specific terms: 2125

Genes expressed here (3):
- ama-1 (DNA-directed RNA polymerase II subunit RPB1): (L4 larva Ce, in situ reporter) PMID:22901814
- mml-1 (BHLH domain-containing protein;Protein WBSCR14 homolog): (L2 larva Ce, in situ reporter) PMID:22901814
- rcat-1 (C2H2-type domain-containing protein): (adult Ce, in situ reporter) PMID:22901814

Structure: muscular system
the organ system that allows the animal move, includes all muscles.
Identifier: WBbt:0005737
Parent terms: is a Organ system
Child terms with annotated genes: muscle cell (1572); head mesodermal cell (79); GLR (20); body wall musculature (1389)
